Set: Carbohydrates
Species: Homo sapiens
Database: Harmonizome dataset CTD Gene-Chemical Interactions
Description: Any member of the class of organooxygen compounds that is a polyhydroxy-aldehyde or -ketone or a lactol resulting from their intramolecular condensation (monosaccharides); substances derived from these by reduction of the carbonyl group (alditols), by oxidation of one or more hydroxy groups to afford the corresponding aldehydes, ketones, or carboxylic acids, or by replacement of one or more hydroxy group(s) by a hydrogen atom; and polymeric products arising by intermolecular acetal formation between two or more such molecules (disaccharides, polysaccharides and oligosaccharides). Carbohydrates contain only carbon, hydrogen and oxygen atoms; prior to any oxidation or reduction, most have the empirical formula Cm(H2O)n. Compounds obtained from carbohydrates by substitution, etc., are known as carbohydrate derivatives and may contain other elements. Cyclitols are generally not regarded as carbohydrates. (Chemical Entities of Biological Interest Ontology, CHEBI_16646)
Link: http://ctdbase.org/detail.go?type=chem&acc=D002241
Set type: chemical
Association: gene-chemical associations by manual literature curation
Measurement: association by literature curation

Genes (1):
PON2
